Structure: mesenchymal stroma of ovary
Species: Mus musculus
Database: Alliance of Genome Resources curated wild-type expression
Identifier: EMAPA:28880
Synonyms: ovary stroma
Parent terms: part of ovary
Child terms with annotated genes: cortical component of mesenchymal stroma (14); medullary component of mesenchymal stroma (9)
Aspect: anatomical structure

Genes expressed here (115):
- 4930422N03Rik (RIKEN cDNA 4930422N03 gene): (TS21, RNA in situ); (TS23, RNA in situ); 2 more
- 4933409K07Rik (RIKEN cDNA 4933409K07 gene): (TS21, RNA in situ)
- Ace2 (angiotensin converting enzyme 2): (TS21, RNA in situ)
- Acta2 (actin alpha 2, smooth muscle, aorta): (TS26, immunohistochemistry) PMID:40105200; (TS28, immunohistochemistry) PMID:40105200; 1 more
- Actc1 (actin, alpha, cardiac muscle 1): (TS21, RNA in situ)
- Adh1 (alcohol dehydrogenase 1 (class I)): (TS28, RNA in situ) PMID:8892527
- Adh7 (alcohol dehydrogenase 7 (class IV), mu or sigma polypeptide): (TS28, RNA in situ) PMID:8892527
- Arl13b (ADP-ribosylation factor-like 13B): (TS22, immunohistochemistry) PMID:28118982
- Atp5mc1 (ATP synthase membrane subunit c locus 1): (TS21, RNA in situ)
- Bacc1 (BPTF associated chromatin complex component 1): (TS21, RNA in situ)
- Bnc2 (basonuclin zinc finger protein 2): (TS27, immunohistochemistry) PMID:26923665
- Brme1 (break repair meiotic recombinase recruitment factor 1): (TS21, RNA in situ)
- C1qtnf2 (C1q and tumor necrosis factor related protein 2): (TS20, RNA in situ)
- Ccne2 (cyclin E2): (TS21, RNA in situ)
- Cdc25a (cell division cycle 25A): (TS28, RNA in situ) PMID:7635051
- Cdc25b (cell division cycle 25B): (TS28, RNA in situ) PMID:7635051; (TS28, RNA in situ) PMID:7601309
- Cdh1 (cadherin 1): (TS22, immunohistochemistry) PMID:10395010; (TS21, immunohistochemistry) PMID:10395010
- Cep83 (centrosomal protein 83): (TS21, RNA in situ)
- Chtf18 (CTF18, chromosome transmission fidelity factor 18): (TS28, immunohistochemistry) PMID:18250106
- Cnn1 (calponin 1): (TS28, immunohistochemistry) PMID:40105200
- Col18a1 (collagen, type XVIII, alpha 1): (TS23, RNA in situ); (TS20, RNA in situ)
- Col6a1 (collagen, type VI, alpha 1): (TS23, RNA in situ); (TS20, RNA in situ) PMID:17452023
- Cpeb1 (cytoplasmic polyadenylation element binding protein 1): (TS21, RNA in situ)
- Csrp1 (cysteine and glycine-rich protein 1): (TS21, RNA in situ)
- Cyp17a1 (cytochrome P450, family 17, subfamily a, polypeptide 1): (TS28, immunohistochemistry) PMID:33033216
- Ddt (D-dopachrome tautomerase): (TS21, RNA in situ)
- Dmrtc1c1 (DMRT-like family C1c1): (TS23, RNA in situ); (TS22, RNA in situ); 2 more
- Dmrtc1c2 (DMRT-like family C1c2): (TS23, RNA in situ); (TS20, RNA in situ); 2 more
- Dnajc15 (DnaJ heat shock protein family (Hsp40) member C15): (TS21, RNA in situ)
- Edf1 (endothelial differentiation-related factor 1): (TS21, RNA in situ)
- Efna1 (ephrin A1): (TS21, RNA in situ)
- Elob (elongin B): (TS21, RNA in situ)
- Emilin1 (elastin microfibril interfacer 1): (TS21, RNA in situ)
- Erbb3 (erb-b2 receptor tyrosine kinase 3): (TS21, immunohistochemistry) PMID:10545246
- Fgf7 (fibroblast growth factor 7): (TS28, RNA in situ) PMID:8186145
- Fmr1nb (Fmr1 neighbor): (TS22, RNA in situ); (TS21, RNA in situ)
- Fn1 (fibronectin 1): (TS22, immunohistochemistry) PMID:9810706; (TS26, immunohistochemistry) PMID:9810706
- Foxl2 (forkhead box L2): (TS25, RNA in situ) PMID:15059956; (TS21, immunohistochemistry) PMID:22496664; 3 more
- Fst (follistatin): (TS21, RNA in situ)
- Fstl1 (follistatin-like 1): (TS25, RNA in situ) PMID:17129766
- Gas6 (growth arrest specific 6): (TS20, RNA in situ)
- Gata4 (GATA binding protein 4): (TS28, RNA in situ) PMID:9231805
- Gcna (germ cell nuclear acidic protein): (TS22, immunohistochemistry) PMID:9291464
- Gja1 (gap junction protein, alpha 1): (TS23, RNA in situ)
- Hmgcs2 (3-hydroxy-3-methylglutaryl-Coenzyme A synthase 2): (TS23, RNA in situ); (TS22, RNA in situ); 2 more
- Hspg2 (perlecan (heparan sulfate proteoglycan 2)): (TS28, immunohistochemistry) PMID:9337134
- Ide (insulin degrading enzyme): (TS21, RNA in situ)
- Igfbp7 (insulin-like growth factor binding protein 7): (TS21, RNA in situ); (TS27, RNA in situ)
- Inca1 (inhibitor of CDK, cyclin A1 interacting protein 1): (TS21, RNA in situ)
- Irx3 (Iroquois related homeobox 3): (TS21, RNA in situ)
- Itga9 (integrin alpha 9): (TS21, RNA in situ)
- Itgb7 (integrin beta 7): (TS20, RNA in situ)
- Itih5 (inter-alpha-trypsin inhibitor, heavy chain 5): (TS21, RNA in situ)
- Kdr (kinase insert domain protein receptor): (TS28, knock-in reporter) PMID:20848132
- Khdc1a (KH domain containing 1A): (TS28, immunohistochemistry) PMID:20668163
- Khdc1b (KH domain containing 1B): (TS28, immunohistochemistry) PMID:20668163
- Kpna1 (karyopherin subunit alpha 1): (TS20, immunohistochemistry) PMID:26399853; (TS22, immunohistochemistry) PMID:26399853
- Kpna2 (karyopherin subunit alpha 2): (TS22, immunohistochemistry) PMID:26399853
- Kpna6 (karyopherin subunit alpha 6): (TS22, immunohistochemistry) PMID:26399853; (TS20, immunohistochemistry) PMID:26399853
- Lgals1 (lectin, galactose binding, soluble 1): (TS21, RNA in situ)
- Lgr5 (leucine rich repeat containing G protein coupled receptor 5): (TS21, RNA in situ)
- Lrrc34 (leucine rich repeat containing 34): (TS21, RNA in situ)
- Lrrc40 (leucine rich repeat containing 40): (TS20, RNA in situ)
- Ltbp1 (latent transforming growth factor beta binding protein 1): (TS23, RNA in situ)
- M1ap (meiosis 1 associated protein): (TS22, RNA in situ); (TS23, RNA in situ); 1 more
- Melk (maternal embryonic leucine zipper kinase): (TS28, RNA in situ) PMID:10417823
- Mfap4 (microfibrillar-associated protein 4): (TS21, RNA in situ)
- Mfge8 (milk fat globule EGF and factor V/VIII domain containing): (TS21, RNA in situ) PMID:10960788
- Mgp (matrix Gla protein): (TS28, RNA in situ)
- Mocs2 (molybdenum cofactor synthesis 2): (TS28, knock-in reporter) PMID:27138983
- Mtch2 (mitochondrial carrier 2): (TS20, RNA in situ)
- Myl9 (myosin, light polypeptide 9, regulatory): (TS21, RNA in situ)
- Nfs1 (nitrogen fixation gene 1 (S. cerevisiae)): (TS20, RNA in situ)
- Nphp1 (nephronophthisis 1 (juvenile) homolog (human)): (TS21, RNA in situ)
- Nr5a1 (nuclear receptor subfamily 5, group A, member 1): (TS27, RNA in situ) PMID:16003771
- Ofd1 (OFD1, centriole and centriolar satellite protein): (TS21, RNA in situ)
- Pabpc1 (poly(A) binding protein, cytoplasmic 1): (TS28, immunohistochemistry) PMID:30302808
- Pam16 (presequence translocase-asssociated motor 16): (TS28, immunohistochemistry) PMID:12704206
- Pdgfra (platelet derived growth factor receptor, alpha polypeptide): (TS21, immunohistochemistry) PMID:22496664
- Pja1 (praja ring finger ubiquitin ligase 1): (TS20, RNA in situ)
- Plag1 (pleiomorphic adenoma gene 1): (TS28, RNA in situ) PMID:15606491
- Poldip2 (polymerase (DNA-directed), delta interacting protein 2): (TS20, RNA in situ)
- Rbp1 (retinol binding protein 1, cellular): (TS21, RNA in situ)
- Rif1 (replication timing regulatory factor 1): (TS20, RNA in situ)
- Ror2 (receptor tyrosine kinase-like orphan receptor 2): (TS20, immunohistochemistry) PMID:24753105; (TS23, immunohistochemistry) PMID:24753105
- Rspo1 (R-spondin 1): (TS21, RNA in situ); (TS20, RNA in situ) PMID:17041600; 1 more
- Serpinb5 (serine (or cysteine) peptidase inhibitor, clade B, member 5): (TS28, RNA in situ)
- Slc27a2 (solute carrier family 27 (fatty acid transporter), member 2): (TS21, RNA in situ)
- Smarca5 (SNF2 related chromatin remodeling ATPase 5): (TS21, RNA in situ)
- Smoc2 (SPARC related modular calcium binding 2): (TS28, immunohistochemistry) PMID:18582461
- Snai1 (snail family zinc finger 1): (TS28, immunohistochemistry) PMID:25092544
- Snai2 (snail family zinc finger 2): (TS28, immunohistochemistry) PMID:25092544
- Sparc (secreted acidic cysteine rich glycoprotein): (TS20, RNA in situ)
- Spdya (speedy/RINGO cell cycle regulator family, member A): (TS22, RNA in situ); (TS23, RNA in situ); 1 more
- Stat3 (signal transducer and activator of transcription 3): (TS21, immunohistochemistry) PMID:15749075
- Stc1 (stanniocalcin 1): (TS28, RNA in situ) PMID:9794484; (TS28, immunohistochemistry) PMID:9794484
- Sycp1 (synaptonemal complex protein 1): (TS21, RNA in situ)
- Synpo (synaptopodin): (TS21, RNA in situ)
- Tcn2 (transcobalamin 2): (TS21, RNA in situ)
- Tdrkh (tudor and KH domain containing protein): (TS21, RNA in situ)
- Tdrp (testis development related protein): (TS22, RNA in situ); (TS21, RNA in situ); 2 more
- Tfdp1 (transcription factor Dp 1): (TS20, RNA in situ)
- Tgfbi (transforming growth factor, beta induced): (TS21, RNA in situ)
- Tgfbr3 (transforming growth factor, beta receptor III): (TS24, immunohistochemistry) PMID:18236212; (TS22, immunohistochemistry) PMID:18236212; 4 more
- Tgm5 (transglutaminase 5): (TS21, RNA in situ)
- Timp2 (tissue inhibitor of metalloproteinase 2): (TS28, RNA in situ) PMID:9285822
- Tmem147 (transmembrane protein 147): (TS21, RNA in situ)
- Tspo (translocator protein): (TS28, immunohistochemistry) PMID:24040265
- Usp39 (ubiquitin specific peptidase 39): (TS20, RNA in situ)
- Usp9x (ubiquitin specific peptidase 9, X chromosome): (TS21, RNA in situ)
- Vps26a (VPS26 retromer complex component A): (TS28, RNA in situ) PMID:1638986
- Wnt4 (WNT family member 4): (TS20, RNA in situ)
- Wt1 (WT1 transcription factor): (TS21, immunohistochemistry) PMID:9879712
- Xpo1 (exportin 1): (TS22, immunohistochemistry) PMID:26399853
- Znrf3 (zinc and ring finger 3): (TS22, RNA in situ) PMID:34301885; (TS20, RNA in situ) PMID:34301885

Further genes annotated to more specific terms (18):
Sned1 Nid2 Tcf21 Gata2 Ndrg2 Inha Hpn Cyp51 Wwtr1 Esco2 Nid1 Egr2 Folr2 Foxo3 Folr1 Rarb Tnc Bmp2
